Organism: Arabidopsis thaliana
Source: Gene Ontology annotations
Aspect: biological process
Evidence codes: IEP expression pattern

Genes annotated directly (1):
- RAD54 (DNA repair/recombination protein): involved in, IEP PMID:22683605

Further genes annotated to more specific terms (27):
- ZAT11 (C2H2 and C2HC zinc fingers superfamily protein)
- CYP82C4 (cytochrome P450, family 82, subfamily C, polypeptide 4)
- BON3 (Calcium-dependent phospholipid-binding Copine family protein)
- SBP1
- MYB49 (myb domain protein 49)
- CaS (calcium sensing receptor)
- AT1G02260 (Divalent ion symporter)
- BON2 (Calcium-dependent phospholipid-binding Copine family protein)
- BON1 (Calcium-dependent phospholipid-binding Copine family protein)
- AT5G64220 (Calmodulin-binding transcription activator protein with CG-1 and Ankyrin domain)
- RAP2.11 (uncharacterized protein)
- HSP81-3 (heat shock protein 81-3)
- PCAP1 (plasma-membrane associated cation-binding protein 1)
- AT2G20760 (Clathrin light chain protein)
- AT5G06370 (NC domain-containing protein-like protein)
- NRAMP2 (NRAMP metal ion transporter 2)
- PCS2 (phytochelatin synthase 2)
- CAD1
- AT1G18910 (zinc ion binding protein)
- MYB59 (myb domain protein 59)
- HAP13 (Clathrin adaptor complexes medium subunit family protein)
- HMA5 (heavy metal atpase 5)
- MYB72 (myb domain protein 72)
- CSD1 (copper/zinc superoxide dismutase 1)
- AT1G71200 (basic helix-loop-helix (bHLH) DNA-binding superfamily protein)
- AT3G59780 (Rhodanese/Cell cycle control phosphatase superfamily protein)
- AT5G61910 (DCD (Development and Cell Death) domain protein)

GO term: cellular response to metal ion
Any process that results in a change in state or activity of a cell (in terms of movement, secretion, enzyme production, gene expression, etc.) as a result of a metal ion stimulus.
Identifier: GO:0071248
Synonyms: cellular response to metal
Parent terms: is a response to metal ion; is a cellular response to chemical stimulus
Child terms with annotated genes: cellular response to potassium ion (3); cellular response to aluminum ion (1); cellular response to cadmium ion (5); cellular response to calcium ion (7); cellular response to copper ion (6); cellular response to iron ion (3); cellular response to lead ion (1); cellular response to magnesium ion (1); cellular response to manganese ion (1); cellular response to nickel ion (1); cellular response to selenium ion (1)
